organelle
Rattus norvegicus, Gene Ontology annotations

Organized structure of distinctive morphology and function. Includes the nucleus, mitochondria, plastids, vacuoles, vesicles, ribosomes and the cytoskeleton, and prokaryotic structures such as anammoxosomes and pirellulosomes. Excludes the plasma membrane.

Identifier: GO:0043226
Parent terms: is a cellular anatomical structure
Child terms with annotated genes: organellar ribosome (78); membrane-bounded organelle (14352); membraneless organelle (6810); intracellular organelle (15240); extracellular organelle (209); organelle lumen (5727); organelle membrane contact site (67); kinocilium (13); postsynaptic specialization (555)
Aspect: cellular component
Further genes annotated only to more specific terms: 15612
Evidence codes: IDA direct assay; IEA electronic annotation; ISO sequence orthology

Genes annotated directly (2):
- Marcks (myristoylated alanine rich protein kinase C substrate): is active in, ISO
- Slc5a1 (solute carrier family 5 member 1): located in, IDA (part of neuron; part of brain; part of brain microvascular endothelial cell; part of brain) PMID:14986005

Genes annotated directly: located in, IEA (39):
Adam10, Camk2a, Camk2b, Camk2d, Camk2g, Capsl, Cyld, Dapk1, Dbnl, Dgcr8, Dlg4, Drc8, Drd1, Drd5, Elane, Erbb4, Grin3a, Hnrnpr, Hspa4, Lrp1, Myoz3, Ngfr, Nlrp6, Notch2, Pitpnc1,
Pkp4, Prss57, Prtn3, Pten, Rbmx, Rbmxl1, Rbmxl1b, Rps6kc1, Scn8a, Snx13, Syncrip, Synpo, Synpo2l, Ube3b
